Transcription factor: Tead2 (TEA domain family member 2)
Species: Mus musculus
Database: TransmiR v3, ChIP-seq

Level 1: binding at a predicted promoter (1):
- mmu-mir-101c
